Organism: Homo sapiens
Source: Gene Ontology annotations
Aspect: molecular function
Further genes annotated only to more specific terms: 757
Evidence codes: EXP inferred from experiment; IBA biological aspect of ancestor; IDA direct assay; IEA electronic annotation; IMP mutant phenotype; ISS sequence or structural similarity

Genes annotated directly (16):
- ABCE1 (ATP binding cassette subfamily E member 1): enables, IDA PMID:20122402; IDA (part of translational termination; part of ribosome disassembly; occurs in cytosolic ribosome) PMID:20122402; IDA (directly positively regulates ribosomal large subunit binding) PMID:20122402; IDA (directly positively regulates structural constituent of ribosome) PMID:20122402; 1 more
- DDX20 (DEAD-box helicase 20): enables, EXP PMID:10383418; EXP PMID:20510246; IEA
- DDX3X (DEAD-box helicase 3 X-linked): enables, IDA PMID:10074132
- DHX29 (DExH-box helicase 29): enables, IMP PMID:23047696
- DHX9 (DExH-box helicase 9): enables, ISS
- ENTPD1 (ectonucleoside triphosphate diphosphohydrolase 1): enables, IDA PMID:10636909; IDA PMID:8529670; IDA PMID:8626624; IDA PMID:8955160; 4 more
- ENTPD2 (ectonucleoside triphosphate diphosphohydrolase 2): enables, EXP PMID:10510450; EXP PMID:12888562; EXP PMID:16101300; EXP PMID:18404504; 2 more
- ENTPD3 (ectonucleoside triphosphate diphosphohydrolase 3): enables, IDA PMID:10231536; IDA PMID:11300774; EXP PMID:15966724; EXP PMID:9675246; 2 more
- ENTPD4 (ectonucleoside triphosphate diphosphohydrolase 4): enables, IDA PMID:10858452; EXP PMID:9556635; IEA; IBA
- ENTPD6 (ectonucleoside triphosphate diphosphohydrolase 6): enables, IEA
- ENTPD7 (ectonucleoside triphosphate diphosphohydrolase 7): enables, IDA PMID:11278936; IEA; IBA
- ENTPD8 (ectonucleoside triphosphate diphosphohydrolase 8): enables, EXP PMID:16752921; EXP PMID:17095758; EXP PMID:17603550; IBA; 1 more
- NTPCR (nucleoside-triphosphatase, cancer-related): enables, IMP (has input TTP(4-); has output TDP(3-); has input CTP(4-); has output CDP(3-); has input GTP(4-)) PMID:17291528; IEA
- RHOT1 (ras homolog family member T1): enables, IEA
- RHOT2 (ras homolog family member T2): enables, IEA
- SMPDL3A (sphingomyelin phosphodiesterase acid like 3A): enables, EXP PMID:25288789; EXP PMID:26783088; EXP PMID:28104755; IEA

GO term: ribonucleoside triphosphate phosphatase activity
Catalysis of the reaction: a ribonucleoside triphosphate + H2O = a ribonucleoside diphosphate + H+ + phosphate.
Identifier: GO:0017111
Synonyms: NTPase activity
Parent terms: is a pyrophosphatase activity
Child terms with annotated genes: GTPase activity (366); ATP hydrolysis activity (417); CTPase activity (8); ITPase activity (3)
